Disease: clonorchiasis
Species: Homo sapiens
Database: Alliance of Genome Resources disease annotations
Description: A parasitic helminthiasis infectious disease that involves parasitic infection of the bile ducts of the liver by Clonorchis sinensis. The symptoms include abdominal pain, nausea, diarrhea, and eosinophilia. In long-standing infections, cholangitis, cholelithiasis, pancreatitis, and cholangiocarcinoma can develop.
Identifier: DOID:13767
Synonyms: oriental liver fluke disease
Parent terms: is a liver disease; is a parasitic helminthiasis infectious disease
Evidence codes: IEA electronic annotation; IEP expression pattern

Associated genes (3):
- FAS (Fas cell surface death receptor): marker via orthology, IEA based on Fas (Rno) | marker, IEP PMID:18427836
- FASLG (Fas ligand): marker via orthology, IEA based on Faslg (Rno) | marker, IEP PMID:18427836
- IL33 (interleukin 33): marker, IEP PMID:26944417
